GO term: DNA amplification
Species: Drosophila melanogaster
Database: Gene Ontology annotations
Description: The process in which the number of copies of a gene is increased in certain cells as extra copies of DNA are made in response to certain signals of cell development or of stress from the environment.
Identifier: GO:0006277
Parent terms: is a DNA biosynthetic process
Child terms with annotated genes: eggshell chorion gene amplification (23)
Aspect: biological process
Evidence codes: IMP mutant phenotype

Genes annotated directly (1):
- Orc1 (Origin recognition complex subunit 1): involved in, IMP PMID:18711130

Further genes annotated to more specific terms (23):
Mcm6, pic, RecQ4, mip40, hd, Dp, Caf1-55, E2f1, chif, mip130, geminin, Rbf, Cdc7, Myb, mip120, dup, ttk, Cul4, mir-318, CycE, mir-7, Orc2, PCNA
